autosomal recessive nonsyndromic deafness 119
Rattus norvegicus, Alliance of Genome Resources disease annotations

An autosomal recessive nonsyndromic deafness characterized by mild to profound sensorineural hearing loss that has material basis in compound heterozygous mutation in the AFG2B gene on chromosome 15q21.

Identifier: DOID:0070673
Synonyms: autosomal recessive deafness 119; DFNB119; HEARING LOSS, AUTOSOMAL RECESSIVE 119
Parent terms: is a autosomal recessive nonsyndromic deafness
Evidence codes: IEA electronic annotation

Associated genes (1):
- Afg2b (AAA ATPase AFG2B): implicated via orthology, IEA based on AFG2B (Hsa)
